Infection With Mycobacterium Tuberculosis
Homo sapiens, Enrichr library Reactome Pathways 2024

Set type: genes taking part in a curated pathway
Resource: https://reactome.org/download-data

Genes (82):
ADHE2, AHPC, AHPD, ATP6V1H, B2M, BFR, BFRB, CORO1A, CPNT, CTSG, DLAT, DUSP16, EIS, ENO1, ESXA, ESXG, ESXH, FGD1, GGTA1, GLBN, GSK3A, HGS, IRTA, IRTB, KATG,
KPNA1, KPNB1, LPDC, LPRG, LPRM, LTF, MAPK1, MAPK3, MRC1, MSRA, MT2748, NME1, NOS2, PGK1, PPE2, PSTS1, PTPA, RAB5A, RAB7A, RNF213, RPOA, RPOB, RPOC, RPOZ, RPS27A,
RV1280C, RV1281C, RV1282C, RV1283C, RV1410C, RV2238C, RV2779C, RV2895C, RV3364C, RV3654C, RV3655C, SAPM, SECA1, SECA2, SECD, SECE, SECF, SECG, SECY, SFPQ, SODB, SODC, TLR2, TPO, TRIM27,
TRX-2, TRXA, TRXB, UBA52, UBB, UBC, VPS33B
